Pygoderma bilabiatum: curated Gene Ontology annotations
Source: UniProt-GOA
Evidence codes: ISS sequence or structural similarity

mitochondrial inner membrane (cellular component, GO:0005743)
- MT-CYB (Cytochrome b): located in, ISS
